# IL1b Rescued cluster only

Organism: Homo sapiens
Source: Enrichr library Enrichr Users Contributed Lists 2020
Set type: gene lists contributed by users
Resource: https://maayanlab.cloud/Enrichr

Genes (16):
- AGRN (agrin)
- AKR1B1 (aldo-keto reductase family 1 member B)
- ANXA2 (annexin A2)
- ANXA2P2 (annexin A2 pseudogene 2)
- CHST7 (carbohydrate sulfotransferase 7)
- EXTL2 (exostosin like glycosyltransferase 2)
- FSCN1 (fascin actin-bundling protein 1)
- GNE (glucosamine (UDP-N-acetyl)-2-epimerase/N-acetylmannosamine kinase)
- KLF5 (KLF transcription factor 5)
- LARGE1 (LARGE xylosyl- and glucuronyltransferase 1)
- PAK1 (p21 (RAC1) activated kinase 1)
- PCSK9 (proprotein convertase subtilisin/kexin type 9)
- PLD1 (phospholipase D1)
- PODXL (podocalyxin like)
- SIX1 (SIX homeobox 1)
- SKP2 (S-phase kinase associated protein 2)
